Organism: Homo sapiens
Source: Enrichr library Rummagene signatures
Set type: gene sets mined from supplementary tables of open-access papers
Resource: https://rummagene.com/

Labelled up (28):
- ADA (adenosine deaminase)
- AGT (angiotensinogen)
- ATF3 (activating transcription factor 3)
- COL18A1 (collagen type XVIII alpha 1 chain)
- EFNB1 (ephrin B1)
- FGF1 (fibroblast growth factor 1)
- FGFR3 (fibroblast growth factor receptor 3)
- HBEGF (heparin binding EGF like growth factor)
- HES1 (hes family bHLH transcription factor 1)
- HEY2 (hes related family bHLH transcription factor with YRPW motif 2)
- ID4 (inhibitor of DNA binding 4)
- IGF2 (insulin like growth factor 2)
- IL34 (interleukin 34)
- NGFR (nerve growth factor receptor)
- NOTCH1 (notch receptor 1)
- NOTCH4 (notch receptor 4)
- PDGFA (platelet derived growth factor subunit A)
- PDGFRB (platelet derived growth factor receptor beta)
- PTH1R (parathyroid hormone 1 receptor)
- SCG2 (secretogranin II)
- SOX4 (SRY-box transcription factor 4)
- SPHK1 (sphingosine kinase 1)
- TBX2 (T-box transcription factor 2)
- TGFB1 (transforming growth factor beta 1)
- TGFBR1 (transforming growth factor beta receptor 1)
- TGM2 (transglutaminase 2)
- TNFSF4 (TNF superfamily member 4)
- TRAF5 (TNF receptor associated factor 5)

Gene set: PMC3827841-1471-2164-14-770-S3.xlsx-Sheet1-Table S2 Up-regulated Genes In AoSMCs Stimulated By P Gingivalis With A Positive Regulation Of Cell Proliferation
Study: PMC3827841
